Organism: Escherichia coli K-12 MG1655
Source: iModulonDB, dataset modulome
Method: independent component analysis of an RNA expression compendium
Expression variance explained: 0.17%

Member genes:
- ugd (b2028): UDP-glucose 6-dehydrogenase [Cell wall/membrane/envelope biogenesis]
- arnF (b2258): undecaprenyl-phosphate-alpha-L-Ara4N flippase - ArnF subunit [Inorganic ion transport and metabolism]
- yodB (b1974): putative cytochrome [Energy production and conversion]
- ais (b2252): putative lipopolysaccharide core heptose(II)-phosphate phosphatase [Cell wall/membrane/envelope biogenesis]
- arnB (b2253): UDP-4-amino-4-deoxy-L-arabinose aminotransferase [Cell wall/membrane/envelope biogenesis]
- arnC (b2254): undecaprenyl-phosphate 4-deoxy-4-formamido-L-arabinose transferase [Lipid transport and metabolism]
- arnA (b2255): fused UDP-4-amino-4-deoxy-L-arabinose formyltransferase/UDP-glucuronate dehydrogenase [Lipid transport and metabolism]
- arnD (b2256): putative 4-deoxy-4-formamido-L-arabinose-phosphoundecaprenol deformylase ArnD [Carbohydrate transport and metabolism]
- arnT (b2257): lipid IVA 4-amino-4-deoxy-L-arabinosyltransferase [Lipid transport and metabolism]
- ygiV (b3023): DNA-binding transcriptional repressor YgiV [Transcription]
- yrbL (b3207): protein kinase-like domain-containing protein YrbL [Transcription]
- waaH (b3615): UDP-glucuronate:LPS(HepIII) glycosyltransferase [Function unknown]
- eptC (b3955): phosphoethanolamine transferase EptC [Function unknown]
- zraP (b4002): zinc responsive, periplasmic protein with chaperone activity [Cell motility]
- basS (b4112): sensory histidine kinase BasS [Signal transduction mechanisms]
- basR (b4113): DNA-binding transcriptional dual regulator BasR [Transcription]
- eptA (b4114): phosphoethanolamine transferase EptA [Function unknown]
- arnE (b4544): undecaprenyl-phosphate-alpha-L-Ara4N flippase - ArnE subunit [Inorganic ion transport and metabolism]

iModulon: BasR iModulon
Regulator: BasR
Function: Lipid A modification and polymixin resistance in the presence of excess iron
Category: Extracellular Structures
Overlap with the known regulon: precision 56%, recall 45%
